# gimap1

Organism: Homo sapiens
Source: Harmonizome dataset GeneRIF Biological Term Annotations
Set type: biological term
Association: gene-biological term associations from literature-supported statements describing functions of genes
Measurement: association by literature curation

GTPase, IMAP family member 1. This gene encodes a protein belonging to the GTP-binding superfamily and to the immuno-associated nucleotide (IAN) subfamily of nucleotide-binding proteins. In humans, the IAN subfamily genes are located in a cluster at 7q36.1. This gene is thought to be involved in the differentiation of T helper (Th) cells of the Th1 lineage, and the related mouse gene has been shown to be critical for the development of mature B and T lymphocytes. Read-through transcription exists between this gene and the downstream GIMAP5 (GTPase, IMAP family member 5) gene. [provided by RefSeq, Dec 2010] (NCBI Entrez Gene Database, 170575)

Genes (2):
GIMAP4 GIMAP1
